Organism: Homo sapiens
Source: DSigDB
Evidence: PubChem bioassay activity

Targets (1):
- MAPK14 (mitogen-activated protein kinase 14): 2.8 uM

Compound: VX-745
